Organism: Bos taurus
Source: Gene Ontology annotations
Aspect: molecular function
Evidence codes: IBA biological aspect of ancestor; IEA electronic annotation

Genes annotated directly (1):
- SIAE (sialic acid acetylesterase): enables, IEA; IBA

GO term: sialate O-acetylesterase activity
Catalysis of the reaction: N-acetyl-O-acetylneuraminate (free or glycosidically bound) + H2O = N-acetylneuraminate + acetate.
Identifier: GO:0001681
Parent terms: is a acetylesterase activity
